Gene set: PMC6412103-mmc1.docx-5-M00695 ETF P 8 350E-5 N 428 31 5 TEAD2
Species: Homo sapiens
Database: Enrichr library Rummagene transcription factors
Study: PMC6412103
Set type: gene sets mined from supplementary tables of open-access papers
Resource: https://rummagene.com/

Genes (122):
AAK1, ACSL1, ACTB, ACTN1, ACTR2, ADA, ADD3, ADM, ADO, AGO2, AGPAT3, AGTRAP, AKAP13, AKIRIN2, ALOX5, ALPL, ANP32A, ANP32CP, AP3D1, APLP2, APRT, AQP3, ARFGAP1, ARHGEF3, ARIH2,
ARL4C, ARPC5L, ATAD2, ATF3, ATG16L2, ATIC, ATP5MC2, ATP6AP2, BCAT1, BCL3, BMAL1, BMI1, BRD2, BRD7, BRI3, CALM3, CALR, CAMK1, CAMK2G, CCND2, CCNG2, CD2AP, CD63, CDC25B, CDKN1C,
CEBPA, CENPW, CFAP298, CHST5, CHST6, CIB1, CIRBP, CKAP4, CKS2, CLPTM1L, CMIP, COMMD3-BMI1, COPE, CORO1C, CPSF1, CPSF2, CREB1, CTBP1, CTCF, CTSB, CTSD, CUTA, CYLD, CYP1B1, DDX24,
DEPDC1, DGKZ, DHX30, DIPK1A, DNAJA4, DNAJB11, DNAJB6, DNTTIP1, DOK3, DSTN, DUSP2, DUSP3, DUSP5, DYNC1LI2, ECHS1, EGR1, EIF3A, EIF3B, EIF5A, EIF5AL1, ELAVL1, ELF2, ELK3, ENO1, ESD,
F2RL1, FAM120A, FAM20C, FAM3C, FBXO6, FLII, FNDC3B, GLOD4, JPT2, KDM1B, MAPK1IP1L, MCMBP, METTL9, NAAA, NACC2, POMP, RUBCNL, TMEM258, TMEM50B, URI1, VPS13B, VPS9D1
